familial hypocalciuric hypercalcemia 3
Saccharomyces cerevisiae S288C, Alliance of Genome Resources disease annotations

A familial hypocalciuric hypercalcemia that has material basis in heterozygous mutation in the AP2S1 gene on chromosome 19q13.

Identifier: DOID:0060702
Synonyms: AP2S1-RELATED CONDITION; familial benign hypercalcemia, Oklahoma type; familial benign hypercalcemia, Oklahoma variant; familial benign hypercalcemia, type III; familial hypocalciuric hypercalcemia type 3; familial hypocalciuric hypercalcemia type III
Parent terms: is a familial hypocalciuric hypercalcemia
Evidence codes: IEA electronic annotation

Associated genes (1):
- APS2 (Aps2p): implicated via orthology, IEA based on AP2S1 (Hsa)
